# VTI1A

Organism: Homo sapiens
Source: miEAA, miRTarBase mature

microRNAs (19):
hsa-miR-6793-3p, hsa-miR-17-5p, hsa-miR-106b-5p, hsa-miR-302a-5p, hsa-miR-205-5p, hsa-miR-452-3p, hsa-miR-93-5p, hsa-miR-4685-3p, hsa-miR-20a-5p, hsa-miR-18b-5p, hsa-miR-141-5p, hsa-miR-6891-3p, hsa-miR-4287, hsa-miR-20b-5p, hsa-miR-4297, hsa-miR-18a-3p, hsa-miR-519d-3p, hsa-miR-5581-5p, hsa-miR-532-5p
